GO term: regulation of glutamate receptor signaling pathway
Species: Mus musculus
Database: Gene Ontology annotations
Description: Any process that modulates the frequency, rate or extent of glutamate receptor signaling pathway.
Identifier: GO:1900449
Synonyms: regulation of glutamate signaling pathway; regulation of glutamate signalling pathway
Parent terms: is a regulation of signal transduction
Regulates: regulates glutamate receptor signaling pathway
Child terms with annotated genes: regulation of kainate selective glutamate receptor signaling pathway (2); negative regulation of glutamate receptor signaling pathway (2); positive regulation of glutamate receptor signaling pathway (11)
Aspect: biological process
Evidence codes: IBA biological aspect of ancestor; IEA electronic annotation; IGI genetic interaction; ISO sequence orthology; ISS sequence or structural similarity

Genes annotated directly (3):
- Prnp (prion protein): involved in, IGI with Fyn (occurs in cerebral cortex neuron; has input Grin2b) PMID:22820466; IBA
- Fyn (Fyn proto-oncogene, Src family tyrosine kinase): involved in, IGI with Prnp (occurs in cerebral cortex neuron; has input Grin2b) PMID:22820466
- Frrs1l (ferric-chelate reductase 1 like): involved in, IEA; ISS; IBA; ISO

Further genes annotated to more specific terms (13):
- Ifngr2 (interferon gamma receptor 2)
- Grip1 (glutamate receptor interacting protein 1)
- Ifng (interferon gamma)
- Cx3cl1 (C-X3-C motif chemokine ligand 1)
- Nlgn3 (neuroligin 3)
- Unc13a (unc-13 homolog A)
- Pick1 (protein interacting with C kinase 1)
- Necab2 (N-terminal EF-hand calcium binding protein 2)
- Adrb2 (adrenergic receptor, beta 2)
- Ccl2 (C-C motif chemokine ligand 2)
- Ccr2 (C-C motif chemokine receptor 2)
- Ephb2 (Eph receptor B2)
- Shank3 (SH3 and multiple ankyrin repeat domains 3)
